Organism: Homo sapiens
Source: Enrichr library Rummagene transcription factors
Set type: gene sets mined from supplementary tables of open-access papers
Resource: https://rummagene.com/

Genes (916):
BLTP1, NKAPL, CEMIP, ZCCHC24, CHRNB2, CAPN1, AOX1, DENND2A, NIPSNAP3B, FANCB, KRAS, ALKBH2, DLGAP1, NUFIP1, AMER1, AMER3, STAT4, CNGB1, DUS2, RELN, CCP110, ZNRF4, TAOK2, MSI2, DNAH8,
PGLYRP3, NKAIN2, ATAD5, ZBTB41, F13B, DMAC2, ELP1, TOX, KLHL27, CAPS2, HYDIN, MIA3, PGAP1, COL24A1, ADAMTS12, PGPEP1L, ZNF836, NECTIN4, SNX18, NTRK3, TEP1, USH2A, TNC, PKNOX2, OR4K1,
FSCB, HAVCR2, ABCG8, XAB2, OR8H2, EFNA3, C6, HEATR4, ANK2, NES, OR2T35, HBB, AICDA, NOL4L, BRSK2, ZNF791, NRCAM, MED26, TP53, CASP4, DPH6, PREX2, MYO9B, TAMM41, EIF3A,
FCRL1, DERL2, EDA, EPHA5, CSGALNACT1, IQGAP2, DDX42, CMTR2, A4GNT, NAALAD2, MUC6, THOC5, MPEG1, KDR, KHDRBS1, UAP1L1, CENPC, TPH1, ACAD9, CPXM2, ATP1A3, SMPDL3B, LYPLA1, POU5F2, PKD1L2,
HS6ST1, CPEB1, LCN9, TMC8, KCNH5, RANBP1, SPTA1, OR11H4, CPB1, LRP2, QPCT, CALCOCO1, SLC41A3, SRCAP, RB1, ALX3, OR10A4, DPP9, SLITRK2, BACH2, ALG2, TBC1D20, EVA1A, CRYBG3, DPP4,
CSMD3, POU3F3, TMCC2, INO80, NACAD, CEACAM18, KLHL29, SORCS1, PCSK4, PIK3CG, ROS1, HACL2, NRXN3, PRPF40B, MED25, LY9, MORC1, AXL, COL11A2, MSANTD3, OTUD7A, CNTN1, FRK, DSTYK, CYP2A13,
DNAH3, NMNAT2, OR10A6, SLC5A9, UBA6, OLFML2B, OR5D14, OR2T2, CORO1C, MYB, MROH9, LRRTM4, VPS13A, IVL, OR10A5, ALK, ZNF469, UNC80, UNC13A, ARHGAP32, PCDHA6, RP1, DPP10, ZNF784, ATP10A,
IGFN1, IMMP2L, LTB4R2, USP31, LRFN2, EBF1, RFX6, STAU2, WDR36, TRIP6, TMEM200C, LRRC32, HTR1A, TEX15, NDST3, PNISR, MTCL1, KCNQ2, UBE2I, PGPEP1, ZC3HC1, SCN4A, CFHR3, OR10A2, WNK1,
EGFLAM, KCNB1, SALL1, OR8H1, NR2C2, BAZ1B, MEGF10, LAMA3, NUP153, ADGRB2, PRR14L, GABRA5, ST8SIA5, ZCCHC4, ANKHD1-EIF4EBP3, NRXN1, SRD5A1, POSTN, NOTCH4, TENT5D, CRLF1, EMILIN3, OTUD6B, BEST1, OTOG,
KIF20B, NEXMIF, OR1S2, PREP, MEIS3P1, FZD10, KIFC3, GPR65, BTAF1, ABCA7, SLC17A9, EMILIN2, SRRM2, PDE4B, POLE, EPAS1, NEURL4, FZD4, FNDC1, XRCC1, LYZL6, NSG2, OR13A1, GARNL3, DRC11,
RAX, KIAA1549, CSMD2, USP5, BCL9L, OXGR1, CFAP119, CYP2A6, HAPLN4, SH3GL3, COQ8B, PDHA2, SHANK3, SAXO6, C1QTNF1, ASB14, ULK1, CYP11B2, SCTR, NXPH2, DMD, ARHGEF11, GAN, ZBTB49, LRBA,
ACHE, WWC2, PRSS56, CHAF1B, CUX2, OXR1, CAPN15, MTMR6, SSUH2, FES, ISM1, ELMOD1, FOXJ2, EFTUD2, ACACA, MYO18B, VCAM1, SELP, TMEM182, SLC6A13, OR1S1, ACAN, GRM8, CACNA1I, PHF20L1,
SLITRK1, GALNT13, AJAP1, TMEM67, ATP6V1H, ZMYND8, ARMCX5, MGA, HOXC9, CREBBP, ARHGAP9, CLEC4G, NIPSNAP3A, TPM2, CDCA5, SLC38A2, ATP13A4, HGF, CILP2, MBD3L1, SLC6A9, TMTC1, TRIM25, ZNF267, IFI27,
LTA4H, LRP1B, MUC19, UBQLN3, PGAP2, IZUMO1, MYH7B, WWC1, AKNAD1, CACNA2D1, VCAN, SLTM, SULF2, SUPT7L, ZNF329, CARD6, SPTBN4, RNF20, BAAT, DCAF8L1, FBXO31, TTBK2, KLHL4, TNN, EHMT1,
MUC16, NRAP, OR2L5, TRDN, FHIP2A, TRIM47, MCF2, NOL6, DCTN4, SLC47A2, GSDMD, FAM50B, VPS35, PAPSS2, DAO, IFT81, COL3A1, ATL3, SMCHD1, CRLF3, ZNF697, DGKZ, FAM234B, NKD2, CBR4,
ZNF585B, CYP1A1, WDR90, MUC5B, ADHFE1, MAGEL2, WDTC1, GASK1B, KCNH1, CYP2A7, DYNC1H1, LAMB2, MLC1, SLC4A10, FAR2, OBSCN, MYG1, RFX5, ARHGEF9, TOGARAM1, MEIS3P2, BRWD1, DACT3, PPP2R1A, HDGFL1,
TTN, DCLK1, PCMTD1, UBAC2, UTY, SEC24C, MCOLN2, F10, CDC42EP1, NLRC4, ZNF585A, ARID1A, STAT2, PRR35, ADAMTS4, KCNK10, INTS12, BSN, ATP6V1C2, CACNA1B, DDR2, AP5Z1, SPHKAP, CABCOCO1, BCL2L13,
PBRM1, NECAB3, PARP1, DNAI7, B3GLCT, GP2, GREB1, AMN1, HBD, PCDHA8, ATG2B, IDH3A, SRRT, PKHD1L1, LTBP3, FBXO41, NEUROD6, ARHGAP27, OR4A15, NLK, IL17RC, ATP2C1, ZNF606, EPHA4, DISP1,
CPSF1, LRIF1, LRRTM3, DNAH5, PANK2, PUSL1, PLEC, OR8H3, LUZP2, ZNF408, ASCC3, ACTRT2, SH2B2, LRRIQ1, LMX1B, RFC2, MYH4, PCDHGC5, PCDHGB7, SYTL5, IL1RAPL1, LNX1, VSIG10, UNC13B, ENDOD1,
OAS2, PDE4C, NWD2, PRKDC, INHA, NTM, RYR2, CIC, GLIS1, CCKBR, RFX1, ANKRD12, LPCAT1, ABTB3, GRM1, ADRA1D, GOLIM4, SKP2, RIMS2, HCRTR2, INVS, SLFN14, FAT4, DLL3, OTULINL,
AMELX, TTLL5, CSE1L, BSCL2, CNGB3, PANK1, RNF123, PITPNC1, CAPSL, ASTN1, CEP164, CFAP52, GRM6, CEP112, SACS, COL23A1, ZNF841, STK26, POM121L2, SLC7A14, PARVA, OLFM1, NOS3, KLHL1, DENND6B,
FAF2, TNR, OR2L3, NOTCH1, MS4A14, SLC44A5, AOAH, MAP1A, KANK2, ACSM2A, IQGAP1, NUDT19, SI, NFE2L2, SP4, ZFHX4, BOD1, SHISA4, CRADD, ITCH, OR5AP2, OR6F1, FAM81B, CLDN5, SCN3B,
CHRNA4, GUCY2F, FAT3, ASPM, MRPL37, SPOCK2, WDR7, KCNA1, CDH9, PRG4, ICE1, KCNB2, SLC5A12, COL17A1, GARIN3, DRGX, GPI, TRPC4, PABPC4, MZF1, PPP1R27, HPS5, OR2F2, FNDC7, ENPP3,
SLC25A31, RANGAP1, AR, TLN2, CYP11B1, KIRREL1, PAPSS1, CNPY3, PCDHGB4, RPA1, ZNF335, FREM2, SYNPO2, SPTAN1, TMEM38A, ATP8B4, LRRTM1, ROBO1, RGS4, SIRPA, KRT1, PKD2L1, MS4A7, HTR5A, RPL34,
GALC, PCSK2, IARS2, ITGAD, OR5AS1, CASP5, RET, OR5T2, SLC24A2, WNT2B, ZNF536, DCAF8L2, PRICKLE2, PIAS3, KLHL23, GJB3, PLXNA2, MAP3K4, DTL, SMARCA4, OTOP1, ENPP2, SLC10A2, APOC1, ARHGAP25,
MYO18A, OGA, RASSF3, MYO16, SLC7A13, ANKRD13C, EPPK1, COPZ1, PLA2G7, RGSL1, RAD50, PLXNA4, SLC47A1, CPNE2, SHISA9, TYK2, MAP3K11, PLA1A, GRP, PCDHB12, CACNA2D4, PCLO, SLC6A18, LYPD3, RASSF9,
PRDM8, CLSTN2, DMXL1, LRRC4B, P2RX1, HEATR3, ADAMTS16, AKAP9, NR5A2, PRUNE2, ADORA2B, KCTD8, AFF3, TOP2B, EIPR1, USP54, CADM3, TICRR, KCNK3, GPR25, CFHR4, LDB2, HSPG2, TPD52L3, ADAMTSL3,
SLC22A14, PAFAH2, KCNJ10, FAM161B, PHF20, H2AC21, MKRN3, C3, OR2B6, STOML3, PIBF1, OR52A5, KCNH6, ZMIZ1, CHD1, DYSF, KLF8, COL4A2, PRKG1, ACP2, CMYA5, PEX1, ACTR5, GLI1, BCAS3,
CDH24, TRPS1, CCDC110, APPL2, PDE4A, MAP2, WDR64, SLC26A9, ZNF703, AQP8, ANKS1B, FERMT1, SELENOP, PRPF3, DLGAP4, XPO7, TRIM59, PCK1, ZXDC, ZRANB3, TSHZ3, KRT84, THOC2, DOCK10, ITGB5,
DCC, PIK3R5, CSNK1G2, PCNX3, AQR, CACNA1E, PRDM11, NOTUM, ANO3, SLC4A1, CYB5R4, COL5A1, GJB6, PCDHB6, PRPF19, CX3CR1, ZNF250, PLG, NUF2, TIAM1, TBC1D8B, GPR132, TMEM132E, IFI27L1, ERCC8,
RSPH14, GCNT4, MTRR, SLC30A1, PPP1R9A, LRRC14, PNO1, NPR1, LLGL1, SLC8A3, CFAP44, TRPC7, RYR3, HSD17B1, IPO5, OR2L2, UNC13C, HEATR5A, FCRL2, OR51I2, ZBTB10, UBQLNL, FBXO6, PCDHA4, ARHGAP44,
ARHGEF18, PTGER3, OR10V1, DIS3L2, ZSWIM9, SLC25A42, MEIS3, USP43, ACAP2, FASTKD1, SNAP91, KPRP, LDLR, KAT6B, RIC3, CTDP1, MMP17, TDRD1, CDH23, MYCBP2, TMEM61, ASAP2, ROBO4, AMELY, SLC26A7,
NANOS2, PCDHB11, OTOP2, MANF, ASPSCR1, NCOR1, SPI1, TXNDC16, PAH, NCAPG, TEKT1, OR2L8, WNK4, DIS3, FRMPD1, FLCN, PDE2A, SLCO6A1, KIF2B, EMILIN1, ARL13B, TLR8, CCDC3, BBS7, NAV3,
CUL7, GLRA2, MEIS1, RTF1, HMOX1, HECTD4, EP300, KCTD3, SAT2, SVEP1, VAV1, KIRREL2, HELB, CCDC81, HMGCL, TAF6L, LAMA5, ANKEF1, GUCY2C, EVC2, VRK3, ANKHD1, CD300LB, PAX3, FOXA2,
MS4A1, ZNF880, GATAD2A, WDFY3, ARHGAP42, NUP210L, OR5I1, HIVEP2, WDPCP, ROBO2, COBL, NSMCE1, OR2W1, HOXB1, AGBL4, CDH10, FGF11, PACS2, RFC3, ORC6, LAMA1, ITPK1, OR52B4, HJURP, HNRNPH3,
MEGF8, ZNF831, BIN1, CCDC33, NPNT, EIF5B, DUOX1, CLASP2, ACBD7, ACSM2B, VPS41, KCNG1, MED13L, KCNJ1, PRMT2, GLS2, EIF3B, IFI27L2, DENND6A, SETBP1, PREPL, RNPC3, DZIP1, FAM181B, SYNE1,
VPS50, STX3, BOD1L2, ATR, HIP1R, FBXO8, LGR4, GLI3, ZIC1, GSTP1, SEMA6A, SLC6A16, USP19, PIWIL1, PRX, RASL11A

Gene set: PMC9941047-41591 2022 2163 MOESM3 ESM.xlsx-ST12-Unnamed 1 KLF6
Study: PMC9941047
